Organism: Homo sapiens
Source: Enrichr library Virus-Host PPI P-HIPSTer 2020
Set type: human proteins that interact, or are predicted to interact, with a virus or viral protein
Resource: http://phipster.org/

Genes (25):
- VCP (valosin containing protein)
- BCS1L (BCS1 ubiquinol-cytochrome c reductase complex chaperone)
- YWHAE (tyrosine 3-monooxygenase/tryptophan 5-monooxygenase activation protein epsilon)
- YWHAH (tyrosine 3-monooxygenase/tryptophan 5-monooxygenase activation protein eta)
- ATAD3A (ATPase family AAA domain containing 3A)
- PKM (pyruvate kinase M1/2)
- YWHAB (tyrosine 3-monooxygenase/tryptophan 5-monooxygenase activation protein beta)
- BRCA1 (BRCA1 DNA repair associated)
- YWHAG (tyrosine 3-monooxygenase/tryptophan 5-monooxygenase activation protein gamma)
- AFG2B (AAA ATPase AFG2B)
- TK1 (thymidine kinase 1)
- TAP2 (transporter 2, ATP binding cassette subfamily B member)
- KATNAL2 (katanin catalytic subunit A1 like 2)
- PSMC3 (proteasome 26S subunit, ATPase 3)
- GRB2 (growth factor receptor bound protein 2)
- CBX5 (chromobox 5)
- PSMC4 (proteasome 26S subunit, ATPase 4)
- YWHAZ (tyrosine 3-monooxygenase/tryptophan 5-monooxygenase activation protein zeta)
- PSMC1 (proteasome 26S subunit, ATPase 1)
- ATAD1 (ATPase family AAA domain containing 1)
- SRC (SRC proto-oncogene, non-receptor tyrosine kinase)
- YWHAQ (tyrosine 3-monooxygenase/tryptophan 5-monooxygenase activation protein theta)
- STAT1 (signal transducer and activator of transcription 1)
- FIGNL1 (fidgetin like 1)
- SPG7 (SPG7 matrix AAA peptidase subunit, paraplegin)

Gene list: Norovirus Hu/Norwalk/20067/2009/VNM NTPase (gene: POL)
